Gene set: BCL11A
Species: Homo sapiens
Database: Harmonizome dataset JASPAR Predicted Human Transcription Factor Targets 2025
Description: B-cell CLL/lymphoma 11A (zinc finger protein). This gene encodes a C2H2 type zinc-finger protein by its similarity to the mouse Bcl11a/Evi9 protein. The corresponding mouse gene is a common site of retroviral integration in myeloid leukemia, and may function as a leukemia disease gene, in part, through its interaction with BCL6. During hematopoietic cell differentiation, this gene is down-regulated. It is possibly involved in lymphoma pathogenesis since translocations associated with B-cell malignancies also deregulates its expression. Multiple transcript variants encoding several different isoforms have been found for this gene. [provided by RefSeq, Jul 2008] (NCBI Entrez Gene Database, 53335)
Link: https://ncbi.nlm.nih.gov/gene/53335
Set type: transcription factor
Association: target gene-transcription factor associations predicted using known transcription factor binding site motifs
Measurement: association by computational motif search

Genes (2500):
SLC39A13-AS1 ENTPD8 TBC1D28 PCGF3 H4C15 SBSN PLCXD1 TRIM6-TRIM34 CHRNE ISY1-RAB43 ST20-MTHFS H3C7 ZNF556 ZNF77 PROC CABLES2 PLPPR2 FCRLB CT45A8 H2BC4 FAM25G CXXC1 ZFR2 ENOSF1 ABRA
SLIT3 POFUT2 MROH5 GP6 PDE4C MAGEA6 ANXA8L1 TSPY10 PRR20E DPEP2 PXMP2 CX3CR1 DHX58 IL27RA OVGP1 EMILIN1 KCNN4 TMPRSS4 ARHGAP45 WFIKKN1 COXFA4 SLC6A4 PAM16 ZNF274 MAGEA9B
PIRT NANOS2 RASSF7 ITGAX ALKBH7 GABRB3 MYO1E TUBB3 PNKD DNASE1L2 VSX2 PTPRA UQCR11 BCKDK POLD2 DPP7 SHARPIN CACNG1 TREX1 PNMA8A H3C13 HDAC8 MSMB TNNI3 NT5C1B-RDH14
LRRC10 PPP1R9B GUCA1ANB-GUCA1A FAAP100 SPAM1 CHTF18 ZNF513 TAFAZZIN LILRA2 CPA4 RAB19 EEF1AKMT3 TPPP3 NT5DC2 TCAP OSGIN1 GRIFIN ZFP37 TRAF3IP2 TEKT4 CCL18 CEP131 P2RY8 TNFRSF14 RORC
CCL1 RRAS2 CHRNB4 CHI3L2 FAM236C DPEP3 SLC25A42 GRID2IP DAAM2-AS1 DENND3 NDUFB3 PIK3R5 MC5R GDAP2 CCDC33 PHLDB2 OLFM1 VASN TDRD9 GAST CLASP1 GUCA2B SPATA17 MFSD12 COG2
TM7SF2 RAD54L TTF2 MYCBP2 ZNF675 DMPK SOAT2 MIOX GEMIN7 MUC21 XPO7 CT45A10 ELL SYNGR2 CTSF PTPN7 MMACHC RANBP1 POPDC1 TMC6 MIS12 FXYD6-FXYD2 MIEN1 SCO2 SPDYE4
NANOS3 SLC25A37 SEC14L3 CT45A7 LTC4S RAPGEF3 PAEP RPL15 VSIG2 TULP2 KRTAP10-11 RNASEH1 DNAH1 NAPSA TBC1D3G TCF19 AGBL3 PDCD1 NUBP2 SELENOP PPM1A TXNRD2 CAPN10 ERV3-1 LHFPL2
TMED7 YWHAH SLC16A3 DDTL SPNS1 POLR1A ARMCX5-GPRASP2 TNFRSF1A YDJC CRIP2 TBC1D3I CALHM1 HHATL DNASE2 NLRP4 CHORDC1 ZP4 SEPTIN6 KNDC1 MUC5AC LSMEM2 CDH17 PDP2 GALP RFK
C1QTNF1 PAK4 PGAM4 GTPBP6 ITLN2 PPP3CA RPS6KB1 TUBD1 ERLN MYLK2 DHRSX AVPR2 GRSF1 LOC100996750 ZNF585A MRPL37 NDUFS6 OR5C1 PERM1 DHX34 MIIP BMP8B TARP USB1 BBC3
BEX2 RAB43 TUBA3C PLK5 PM20D1 CEP295NL LAMA2 GABARAP TOR1AIP2 FARSA CIB3 PALLD ENPEP TCF7L2 SPDYE6 TBKBP1 RFX2 MIURF MMP9 PDZD11 SIGMAR1 SLC7A10 TPD52 EXOC3L4 MEIG1
DCLRE1C CYP4A11 PLA2G2E PSORS1C2 NTMT1 CYP4B1 IP6K3 GINS4 SLC4A1 CYP3A7-CYP3A51P GZMA KPNA7 FASLG TMPRSS12 SLC44A2 CSH2 CSH1 KRTAP10-10 TNFRSF4 TTLL10 CGB1 CGB3 CADPS TMEM37 CKMT1A
ASB16 NPIPA8 ZNF714 CLMP LITAF GSTM3 CEACAM1 IFITM10 COL5A2 SLC6A2 COX8A KLHDC7A ARFRP1 CYCS SPARC SMIM44 GNPDA1 ADGRG3 SLC17A7 FFAR3 ADGRG5 OAS2 ERP29 PSG6 ZNF626
GJD3 ALPK3 DDA1 CATSPERQ CCDC8 CFAP157 KYAT1 ZNF562 CCNP MRPL34 CIMIP2B LRIT2 ZNF584 KRT80 SPANXD LILRA6 MECR NCS1 ABRAXAS2 PLIN5 RBM45 CPA1 PYGM CREM CUL2
ANAPC11 PCDHB16 IGFL1 UBAC2 APOBEC3H DERL2 TMEM120A UBXN6 TGFB1I1 CCDC69 OXT GALNT18 NLRP3 ARAP3 FUT1 MUL1 PSME3 KCTD5 EPHA1 NANP CCDC158 CIPC NPC1 FAM187B CNBP
ZNF442 GGTLC3 ISLR SLC7A4 SLC68A1 TRIP10 NRBP1 ADAMTS16 RNF224 HMBOX1 INTS9 CRB2 DIPK2B NPM2 MYBPHL COASY SLC25A23 MRC1 ADAM33 SLC26A1 ASB2 PNMA3 DTX1 HRH2 BICDL2
KRTAP5-11 KLK15 CELA1 PLXNB3 IQANK1 KRCC1 ZNF823 GMPPB MYMK ZIM3 SLC25A34 ETFA NDRG2 PALM3 FOLR2 DDAH2 ESRRG ANO9 OR10A4 DLGAP3 NACAD CAMTA1 CPAMD8 SCD S100A14
RNF138 RHOJ TPPP2 TEX44 ANKRD33 GCC2 PRSS33 RWDD2A HYAL2 GMEB1 DHRS2 RTP2 COMT JADE2 SPMIP6 PMPCB ENDOU UBL5 FBXL12 MMAB SCRT1 TRAF3IP3 RTL10 TSPAN17 FSCN3
ADORA3 PCYT1B TNFRSF10D MAGED4 CHAD LAMP2 PENK AMN APOL2 STK4 SPMIP8 KIRREL2 IGFN1 C1QL1 LY6E NAT8 LAMP1 KLF17 IL17F ARL11 ARK2C TPD52L1 ZDHHC24 MPP2 GFAP
MTMR4 ZNF26 PTGDS APOBEC3B PACSIN2 CLPTM1 HRNR RPEL1 CCM2 MCTS2 HRC GPR78 ENG RABEP2 MDFI HLA-DOB ACP3 ENTHD1 AK1 P2RX6 TM4SF20 ERMAP LGALS7B SCARF1 NCOA7
SPDEF FLII GRHL2 AURKAIP1 OSBPL1A PKD1L1 GAL3ST1 S100A8 ZNF3 TOP2A TUT7 VPS72 PKN2 ZNF621 KCNJ10 GRK3 LOC102724652 MPG AAMP FMR1NB BTBD17 LTF LETM1 DAAM2 FAM110D
LEFTY2 CFH ZNF117 H2AC11 PSMC3 NENF PI16 PLCD1 CDHR4 SYCP2 ACKR1 PLEK2 IL22RA2 SFTPA2 SUPT20HL2 FCER2 MLLT11 EPHX1 NPM3 CYP11B2 LDLRAD1 RIN1 DGAT1 CENPS-CORT FLT3LG
PSPN SFTPB ACTC1 P2RY6 AHNAK GOLIM4 RPLP2 WDR97 ZNF197 SUSD5 WDR53 THEM5 SFT2D1 PRKCD TNNT3 SGTB ADM SSX2B MSANTD3-TMEFF1 TMEM235 DPH1 TNFRSF25 NUDT19 KRTAP4-9 TRAPPC8
CCDC74B ZNF547 PSMA7 TVP23C-CDRT4 TCAF2 BCAM GMPPA MAF1 PMM1 AKR1D1 TMED1 RASAL3 ZNF662 FUCA2 PPP1R15A DCDC2B PXDNL KCNJ11 ADTRP TSPAN32 SASS6 TPCN1 DRC10 RARRES2 ATP5F1D
ZNF300 STMN1 POLR3A NUP62CL DNAAF6 TMEM86A SLC22A14 AKR1C8 OR13J1 KLHL30 IFIT1B CHRNA10 S100A7A ARMC12 PRIM1 DEFB134 H2AL3 RPL22 ETHE1 RPL37A CYP4F3 ANKRD40 CDK3 DHRS3 BLOC1S1
CLDN18 RAET1G KRTAP29-1 ZFP92 TBC1D12 LCAT NOL10 ACTBL2 ASAH2 TIPE3 PPP2R5A SLF2 GARIN1A MRLN DLEU7 FAM86B2 FAM86B1 ADAM30 BOC MIDEAS KIF4A SELE TASL GPER1 TRAF5
ZNF169 SLC7A8 MYOZ3 MYL6B OST4 SLC7A11 ZNF724 DOP1B SLC35F2 RAB39A FGF18 FMNL1-AS1 SPDYE21 TRAF1 SEC14L6 SCAI PRAMEF20 IL36G TGIF1 SPATA46 GORASP2 EPS8L1 PRR33 FBLIM1 UNG
ATP6V1G2 GMNN CCDC122 CRACR2B APOBEC3C BCAS1 YWHAQ MAP2K3 UBE2M FABP7 CD320 MTMR3 ITGA7 OR10AD1 TRMT5 CCDC88B CD247 CERS1 CCL3 PSG4 PRAMEF12 TOMM20 EPB42 TAPBP CRK
OR56A4 TBCE HBD SLC5A9 SHMT1 NPR1 CHURC1-FNTB NHSL3 LIPF ZNHIT6 RERE SLC35E1 WDR5 BPIFA2 NICN1 RAC2 MARCHF5 ZC2HC1C RAPSN KBTBD4 SLC6A17 MTPAP METTL23 GALNS HSD17B1
MC4R NAAA FAM236B CSNK2B NDUFA2 PTGER1 LRP5 SFXN5 SPANXN5 ACTL10 UCHL5 UPK3BL1 WNT1 OR10H1 RBM33 METTL25 TUBA3E NQO1 DNAJC6 ATP2A1 TIMD4 LEMD1 RAD54B DEFB123 GALM
MROH6 LZTFL1 CNOT7 PGM2L1 MAPK12 TCHP PPIL4 ZNF180 ZBTB8A SLC9A7 ZNF134 SLPI LTA AKAP17A TMED2 CCN4 LY6G6F CEACAM4 CCDC9 SPATC1 TNFRSF9 CHID1 CROCC2 BRIX1 LYZL4
TIRAP PQBP1 COX4I2 CEACAM8 SPANXA1 SPANXA2 RTF1 SLC25A20 PDRG1 ZNF649 CCDC160 TBC1D13 ARHGAP20 TNNI2 DUSP13B NR5A2 ATP5MJ DCUN1D5 ABHD16B RRM1 NPAS1 C3 POU2F2 ADCY2 BTBD19
LMNTD2 CLSTN1 MIEF2 TAOK3 PRSS27 THOC5 GTF2IRD1 RNF223 ANGPTL7 EPS8L2 UGT1A8 DHX8 TLCD1 ZFP42 XAGE3 RBM47 OR52B6 CENATAC LCN9 COL6A3 UQCRHL OAS3 AAGAB PCDHGA8 SLC9A3
MMAA ATG16L2 GFER RNF151 FBXL6 ADGRG1 ADGRL3 IL38 SUCLG2 HSFX1 RNASE7 PGA5 RANGRF SUN2 DNAJC21 CD99 EYA4 TMEM216 EZHIP CDR2 RHOA NT5C3B TNIP1 LIMS1 NWD1
BORA MZT1 MYZAP MROH7 SPACDR AREG NWD2 CCDC183 SERPINA4 SERPINA5 CFAP45 TMEM161B MPZL1 TBC1D26 TMEM39A ZAN PCP4L1 ALPP KLHDC4 PLGRKT APOC1 TIMP4 MAST2 FBXW5 BCL7B
FGF21 SLC12A3 SLC48A1 BCL11B ZSCAN29 OGDHL GRIK5 MAGEA2 CSAG3 MRPS35 PSMD1 ARHGAP33 ITGB4 IL3RA NMRK2 CD22 ASMT SPDYE8 KLHL13 ARHGEF3 NFATC2IP FBLN1 ANXA13 GSDMB BGLAP
SPSB1 TMX1 RRP1B TMEM82 LINC02762 KLKB1 FMN2 TF PDE1A SMCP EPX ASGR2 NPHP4 PRR30 MBD3L4 STT3A DEFB119 CD93 OR2G3 CCDC12 CLK3 PEX10 SYT12 METTL27 SLC33A2
ELP5 SNAPC2 SLC7A9 TSC1 ITGA2B GNG13 SIGLEC9 USP42 HOXA1 PHLDB3 TRAPPC2L G6PC3 NUTF2 MIA3 SNX19 PROM2 BID CREB3L4 ADAMTS14 PRAC1 DTD2 SACK1E TBCCD1 VAMP7 SLC19A1
VAMP3 SLITRK3 CLDN5 OBP2B DUT-AS1 UPF3A HMG20B CIMAP1C SLC12A4 DDX11 RCAN2 SCMH1 LMF1 FBXW4 ZNF507 VN1R4 RPS20 PKMYT1 BORCS7 MAST3 TNRC18 SLC5A7 GOLGB1 YARS1 SNTN
TNFSF14 RCC1L OTULINL HSPA8 STMN3 SERPINA2 UBE2F CACFD1 QRFP RTN4RL1 CCHCR1 CBY3 ATP4B ELF3 IPO13 KRT8 MEF2A CCDC171 SOX30 PGM3 ATG7 PRPF18 CHMP4B SLC27A1 FMOD
TAS2R50 MEA1 SPDYE2B SPDYE1 SPDYE2 SH2B2 KRTAP5-7 OR2D2 SPAG5 CLDN17 MTMR9 USHBP1 OSBPL5 CLIP2 PCNX4 SUSD2 GAL3ST3 INS-IGF2 ADH7 INS CHEK2 ATP5PD NXNL1 TPST2 RGS2
DEPTOR OPRK1 KATNA1 TMEM239 SLC41A3 SYPL2 CFAP65 GPRIN1 LGALS3 SGPP1 HCLS1 PRRC2B TGFBR3 CLYBL GOLGA8H GOLGA8J MCCC1 TSPAN18 SH3RF2 C3AR1 EXOC3L1 DPP6 DYNC1LI2 PPP1R27 TMA7
CCDC73 AFF3 XAB2 PET100 PWP1 DOK7 MORN4 FBXL3 GGT1 AWAT2 DAND5 XPOT GRB14 ASCC2 TMEM275 PLEKHO2 TNFRSF10C SEC11A GDF5 APCS ODAPH LCK ERN2 RRP9 PARP3
KRT84 ARL17B MRPL36 CLTRN PES1 ZNF678 TXLNB ANAPC5 RNF34 TM7SF3 GABRA4 OR52H1 HOXB13 TFAP2A ZNF223 TMEM63A P4HA2 DDO GNG3 ITGA6 INSL3 SDF2 SUPT6H GABRB1 RAB25
CATIP TRAIP NECAP2 NRSN1 THAP6 PRAMEF9 TRPV2 RSKR CSTB PANO1 SEMA3B DCT ZNF451 TMEM129 THAP7 DKK2 CALML6 ANKRD37 TMEM184A AP1G2 LDAH RHOD DUSP29 SMTNL1 ACD
FTCD DYRK1B CEMIP2 FABP1 NDN CNRIP1 GUCY2F WNK4 SEPSECS LARS1 KLC3 DAPK3 HSPB1 UNC45B STMN4 PTPN5 OR7A17 THOC3 LRIF1 POU2AF1 DUSP28 TMEM119 ZNF593OS ZNF737 ZNF263
GPR108 MAMDC4 LRRC14B TSPAN7 PLEK NECAP1 SLC25A35 FAM9C B3GNT8 ADGRB1 NDUFAB1 FADS6 TMEM86B CKS2 GSTM5 TMEM252 TIMP1 RORA EGFL7 NANOS1 LYZL6 MUC6 GNB1L BCLAF3 CKMT1B
OR56A5 HYLS1 CPSF2 PSMD4 KCTD11 UNC13D USP21 ACP5 KDM4C PDE4D PRAMEF26 COL9A3 DNPEP RNF225 ASS1 ARSI UFC1 ZFP2 TMEM161A GIMAP1 PIP5KL1 GIMAP1-GIMAP5 CSNK1E OR6C2 MUC17
ZNF429 TGM1 METTL1 TAGLN CYP24A1 CTRB2 BIRC7 CACNA1E SOHLH1 NUPR2 KCTD7 ASB10 SEPTIN5 HAUS7 KRTAP10-12 FAM237B MOG MGA GABRA1 NEK11 PRPF8 ZNF334 POLGARF SLC39A4 WFDC11
TBC1D3L PNMA6A ALKBH6 PHGDH WSCD1 EDNRB AOC3 KIAA0825 RRAD OR10W1 TTLL7 ZNF630 JUP GPR83 PRSS8 SBK1 ZNF488 IRF9 DYNLT4 RHOC UAP1L1 GTSE1 KRTAP10-4 HYCC2 TAB3
NEURL4 ZNF44 POLD4 EXT2 MGAT4D KIFC3 SEC14L2 PTPRN TMTC2 GSC COPB2 GPAA1 SMOX OTOP2 PMEPA1 CRTC1 KRTAP10-7 MSRA PRMT5 FSCB TRMT10B AIF1 MFGE8 LYPD5 ANTXRL
PDCD6 FCMR HSFX3 XRN1 MROH2B MTMR6 OSGEP PHC3 GPR20 GMFB QRFPR MPEG1 NEK8 RANBP10 FNDC8 SLC4A3 LGALS4 ZNF581 DEFA1B DEFA1 TRIM10 NADK ODAD1 SLC22A7 SLC35B2
FSTL3 MYO15A TCN2 LRRC61 UCMA PGAM2 IP6K2 TDRKH DCXR NAA10 ARHGAP4 WDR47 OPALIN AURKB IQSEC3 SLC23A3 TG PIERCE1 S100A4 S100A3 FAM151A PFKP TRABD PLA2G1B ACTR1B
SYN1 RRP36 F9 GYG1 REPS1 ABHD14A PAPLN TAPBPL KLHL26 FASN ZDHHC11 TMEM182 SLC67A2 GPBAR1 TRAPPC6B KRTAP1-1 PILRB EFHD2 GDF9 RPL8 RBP3 LIN54 NFX1 GLB1L JAML
AGL MFHAS1 PLA2G12B KPNA1 RPL30 KLK12 TMBIM1 CALML4 PRODH2 UBA3 AGAP9 NOTCH2NLB BOLA2B MAP7D3 SH3BP5L SMIM29 UBE2S MED12 KBTBD8 IGFALS PFKFB4 KRTAP1-4 ROGDI NUDT16 FARP1
VILL INMT GDPD3 CD300LF PVALEF METRN CDHR1 PRDX5 ZNF622 PAIP1 DLK2 MAPK9 DEPDC1B SNORC LRCH3 ZNF91 CALHM3 NAA16 SPPL2A ZNF670 HOXD4 C1QA ANAPC15 UXT GRIPAP1
TNFRSF21 UFSP2 DSC3 CFAP96 ATE1 MAP3K21 ZNF676 ZNF208 GLYR1 RGL4 TNFRSF13C NME4 CD7 PAQR8 KCNMB1 NDUFS8 SEMA3D ELOVL1 RGS14 ADAMTSL2 GTF2IRD2B SCML2 GRAMD1A CARD9 TEX264
CORO7-PAM16 RAPGEFL1 XRCC6 SLC6A20 ST8SIA4 DESI2 USP48 KLHL28 ZBED1 IL31 SYCE1L PTGER2 NLN BGN NAF1 NR0B1 SERPINA9 PRM2 KEL SBF1 DNALI1 GLYATL3 LRP11 SIGLEC6 CABP1
MFSD1 GTPBP10 SLC25A2 MPV17L PCYT1A XPO6 SVBP BCAP31 PRR14L AGO4 VNN1 ABHD17C TUBB8 TUBB8B TLR10 POGLUT3 RHEX DNAH14 CMPK2 SMUG1 CDADC1 SHD INHBA OR7C2 SLC36A4
KLHL40 TREM2 HINT1 RMND1 MVB12A BST2 DCPH1 TREML4 MPHOSPH10 RPS27 ZNF543 MFN1 MCEE CAMKK2 EPYC ARIH2 CTNS ZNF212 CAND2 CAP1 FAM89B SHPK OR10A5 FAM3D B4GALT2
AKT1S1 TRMT13 PSMB11 SRSF3 PNPLA2 SGPL1 MLF2 EPB41 HIP1R PLK3 NR1H3 TIMM13 CBY2 TNFAIP6 DNMBP CXCL9 NDUFV1 MDH2 SEC14L1 VSIR ACTA1 MORC1 ZNF284 MMP27 DDX6
FGL1 IGSF22 IFRD1 OSBP2 ATP6V1E1 LILRB5 SLC15A2 KPTN ATP6V1B1 RBBP9 SLC25A17 HEBP1 ZNF121 TENT5D CSHL1 FLNC DIRAS1 RBM10 ANAPC10 PSMB2 KIF3A OR8S1 GPANK1 SPRR2D SOS1
RETN DYNLL2 ZFP91 KLHL6 LPXN RDH13 CDKN1B CEP85 SMIM47 CCNYL1 SPATS2 AGXT BRWD1 PRKDC PLA2G4D ASL ZNF644 RAMP3 MCM4 GOLGA6L9 GOLGA6L4 CCR1 HNRNPCL4 APH1B NOTCH4
IFT43 IFI35 AGAP6 HDAC10 KRT16 RCN3 HTRA4 CIMAP2 MEPE CA5B HEATR5A SGTA HYAL4 COX4I1 OR8B2 IST1 USP26 OR1R1 NFKBID PRSS53 PYDC1 RIDA MAP10 ADRA1B CDH5
KLHL31 FPGS CIMIP2A POGK PIDD1 EML1 TSPO2 TUBA4B ACTA2 ABCE1 EGR2 CCDC24 FBXO31 TIE1 FOXL3 KCNK17 TUSC2 UGT2B7 OR10A3 MAML1 OCIAD2 SNX33 UBE2D2 EHD1 GDF15
PCSK7 ADAMTSL5 ROMO1 RBMXL2 TIMELESS ARRDC4 AKIRIN1 XCL1 REG3G NPY4R2 FANCE SV2A FCGBP SORBS3 PRIM2 OR8B12 SLCO1C1 C1QTNF5 OCA2 FRMPD2 SYK COX7B2 OR2B6 OR1S1 CCDC182
ASPSCR1 ANKHD1 OR52P1 SLC38A6 TMEM63B MAGOHB VEPH1 ACSM5 SPECC1 CEP70 GRAMD4 CMC4 DLEC1 DNAH7 RPL27A TRIM66 LRTOMT LRRC51 SLFN13 CGNL1 CREB3L2 SPEGNB PHOSPHO1 FAM24B CES1
KIAA0232 LCE3D PDHA1 HTR1A ZNF891 HACD3 DUS2 MBIP DEPP1 LIMCH1 LTN1 KIF7 EGLN2 DUS3L SCIMP UGT2A1 SPEM3 COQ4 GTF3C6 SPANXN3 LMTK2 ZNF157 TRUB2 STX4 OCSTAMP
GC TCP11X2 ZNF98 MCM3 MRPL40 PTRHD1 TUBA1C HIGD2A ZNF708 AMFR RPRD1A CD1E HDAC9 NDUFA11 MAGIX IQCF2 ZNF43 IL22RA1 QPRT QARS1 NOCT ACSM2B HSP90B1 NDUFA6 MUSK
LILRA4 ELAPOR1 KCTD17 SLC31A2 UGT2B11 HOOK2 DYRK3 ADORA2A AHNAK2 LCE3E IKZF5 ZNF75D TSSK2 ZNF449 CFAP73 DMRTA2 EVPLL OR2V2 NAPRT OXER1 VAMP2 KDELR3 GJA8 ECRG4 DCPS
ALDOC CHCHD2 CASD1 ACSM3 MSN SUZ12 GCDH GUCA1B RHOBTB2 TEX55 TRIM3 FBXO45 PCED1A EFNA4 BATF PLEC HSPA12A FYB2 EFNA4-EFNA3 RBM6 CLDN6 UROC1 OPN1MW3 ECM2 RBBP5
TRIM59 ZNRF3 GPRC5D DPAGT1 AOC2 HSPA13 PSMD8 ALAD LIMK1 BIN2 MMP11 R3HDML HMGN4 C1GALT1C1 MUC5B SRMS ZBTB1 POLL CLEC2D ASF1B TMIGD1 FKBP8 KLK6 ZNF395 VMA21
CSF2 RHCG SFTPA1 GNG14 UBE2T LILRB4 MARK3 EPOR PDCD4 KIF22 TERB1 RHBDF1 COX17 SMPD4 ONECUT3 ZNF16 CATSPER4 LRRC72 OSR1 RABGGTB KCNK5 SULT2B1 HGS NPAP1 TAS2R4
TMEM234 SLC41A1 FAM220A SMIM10L3 PINX1 KCNH3 TOMM5 TRPV1 MTRF1L TTC7B MRGBP MT2A CASKIN2 SLC29A4 SERPINF1 RANBP2 FAM236A SEC14L5 ZNF66 DEF6 RTN4 EIF4EBP3 MOB1B RPS24 TRIM29
CFHR4 MAIP1 ZNF493 RPUSD1 MIA NELFCD DHDDS NUDT1 SRGAP2 MRM2 PTPN18 SALL2 MRPS34 ELAVL4 ABHD8 GDPD2 CFAP36 DNAL4 RBP5 TBC1D17 CFAP46 CSRNP2 SDF2L1 ETV1 TSPAN16
CFAP61 SLC2A11 IDO1 ADPGK CRYBB1 MSLN SENP2 ARHGEF15 PEAR1 MYBPC3 FOXA3 LRRC8A MBD6 RPL7L1 EPN2 GRXCR2 ANKRD52 BTNL9 ZNF674 RBSN ABCD4 AZU1 CYGB KRTAP12-4 HBZ
LDHAL6A OR52M1 CBLIF OR52N5 NR2C2AP FOLH1 MYSM1 SMIM3 CUL9 POGLUT1 CCDC125 SGO2 ITGB1 RAB40C SYPL1 KRT18 KCNC1 DHRS7B ANKRD9 OR10G9 HAX1 FGF8 DCHS1 MILR1 AKAP4
SAC3D1 HINT2 TUBA3D ARID4A GOLT1A ZNF454 TMEM175 PTP4A3 ZPR1 SEPTIN8 SAP18 PCK2 SIPA1 RND2 MS4A4A VAT1 MRPL35 LY6G6F-LY6G6D MRPL16 TMX2 RPL36 NOL6 TM4SF18 FCRLA URAD
ENTPD1 RGN PSRC1 CNDP2 ITGB1BP2 PBX1 COQ6 TM4SF4 WDR88 NINL WDR64 RIOX1 MSL3B SLC61A1 FUT2 IGSF3 ZFAND2A CMTM3 APOA5 PLIN4 XAF1 PARP2 LTBP4 TMEM236 TRIM39
CEP164 CES4A ATP5ME PSG5 TET1 DUSP2 GON7 TMEM254 PTGIR TCEANC GNB3 CCNG1 CCDC188 LEKR1 SUPT16H UNKL LAIR2 PRAMEF19 TBC1D14 MAP7D1 MTFR1L ZMYM6 PRAMEF18 RELT TEKT2
RPS6KB2 ZFPM1 CTNNA1 GP1BB SLC43A2 SLC2A13 COL26A1 EPHX4 ELSPBP1 ELMO3 ITM2A MRPL43 VDR ZNF441 INSYN1 TAF11L7 FBL SMPD3 RFNG UBE2J2 CBX2 MATN1 IL13RA1 ADIRF KCTD2
NPIPA2 NPIPA3 ACTL7A GDNF NDST1 EHD2 GMEB2 CBLN1 A2ML1 RNF121 CCL22 STARD9 COBL SCGN CFL2 SPIB SLC7A13 PAXX CFAP95 XNDC1N MYO7A P2RY12 TLN1 CNN3 OR6J1
AKR7A2 SEL1L TPM1 CLEC19A SLC66A1 KLK13 CHST9 ARL2BP ZNF549 ZNRF4 STOML2 ZNF790 ANKRD29 N4BP1 CAMKV TSSK3 METTL5 CFAP91 UCP2 FAM149A DND1 KLK9 OARD1 NEK3 LYSMD3
TSPAN10 CELSR3 ENKD1 RALA TTC6 DRICH1 GAN CELF6 PTX4 SBK2 CARMIL2 TLL1 SBDS PITPNA CES5A LASP1 SRFBP1 SOX8 KLF3 POTEF MADCAM1 RGS9BP TMEM215 COLGALT2 CCDC85A
CAVIN3 SLBP SEZ6L DPH7 BCL2L13 DNASE1L1 DNAH12 TIMM50 GABBR2 PAGE5 CPEB3 PPM1M CD40 TMEM74B KRT82 VMAC ABHD12B ACAA1 GATD3 TPD52L2 RTEL1 ARHGEF25 KIF27 TCP11L1 NCOA3
DIMT1 UBE2N ARHGEF11 ASPA IPO11 RETREG3 NLGN2 TUG1 MORC2 LAGE3 SLC22A2 ALG1 ZSCAN4 GIT2 ZNF160 MOV10 ZMYND10 SELENOM HTR2C GSDMA OR11L1 B4GALT4 SSTR5 RAET1L OR13C2
NEUROD2 FAM32A MS4A5 FOXO4 SULT4A1 ZNF440 NEIL1 KIF3C PPFIBP2 MMP21 KAT5 MAN1B1 PARP9 ZNF358 BTBD2 RGS8 TUBB TAS2R46 ASB13 HPCAL4 TAS2R30 CLDN2 METAP2 ERO1B GPR33
RPA4 PKN1 INAFM1 RARS1 TMEM256 G0S2 TSKS HMGB3 LOC105378220 LY86 MIGA2 TNF SLC34A1 ATF5 SORT1 PRKCE GNG5 MELK ZNF716 SLC50A1 MAVS NCR2 GPR31 AGXT2 STX6
UCN2 LY6S STAT5A DEFB103A FAM185A FLAD1 MTO1 MANBAL FOXR1 BARX2 TSEN2 CGAS TACR3 STYXL2 SLC38A3 HES7 CTSZ MAGEA11 MNS1 IL17RB VAMP5 PCGF5 IL12RB1 RNASE13 CDR2L
MAGEA10 ATP13A1 SLC10A1 NPIPB11 SPACA9 SCAND3 NPIPB12 GCGR SSB UBE2I SYDE1 PRELP FAM90A10 LNC-LBCS IL24 ALDH1A2 SECTM1 PRR16 RHCE TAF11L2 LCP2 TMEM8B PLA2G15 NECAB3 RPL27
OR11H2 LYPD6B ELP3 KBTBD12 ZNF76 GOLGA8T GOLGA8Q GOLGA8N GOLGA6D GOLGA6C GOLGA6B CYBB ZNF474 POLK SPECC1L SYCP2L INF2 HKDC1 PTTG2 HID1 USP8 BEST4 H2BC3 SCN2A CCDC51
ESF1 AGMAT GPAT2 PVR ZNF699 PPFIA1 LONP1 HELZ2 IRS4 GZF1 ACOT9 DEPDC5 FBXW10 NHSL2 EEF2KMT SMPX LTA4H CEP95 RPUSD4 SIRAL1 MYH7B NKPD1 DENND6B PPP4R3B KCNK1
ABHD1 IQCN KNCN SMIM5 KCNJ5 PRR23E CD248 GIPR VPREB1 S100Z CD300A PKM TTC39A TMED4 AGBL5 RTL6 DPH2 IL18BP MOSMO ODF1 GHRL PGLS RAPGEF2 HNRNPA3 SCGB2A2
MXD1 CELA3A MYDGF MROH2A ASPDH JOSD2 RNF14 TGM2 NDUFA9 AKAP3 PTPN12 CNTFR DTD1 HARS1 SEC31B HSBP1 OR5BS1 CD81 KRTAP9-3 KRTAP9-4 SMIM10L2B TFDP3 KRTAP9-2 EHBP1L1 DDX19B
BAZ2A CNNM3 AARS1 CENPVL3 CENPVL2 ARLN UBE2Z NUFIP1 PDE11A LGALS12 RGS3 PDHX NPBWR2 STAT6 ZNF730 TENM3 BARHL1 CNTN4 TBC1D2 AFF2 CYP4F22 TCIRG1 KLHL42 LCN1 CTAG1A
SLITRK1 FXYD2 BOLA3 DNAJA4 INSIG1 USP51 OR51G2 PLEKHA4 VDAC2 SLC1A6 CLDN11 ECPAS PHGR1 SOD2 NKX1-2 UBE3A PNPT1 IGSF9 GRID2 SFXN1 POLE3 RFX5 VAC14 RPL17-C18orf32 SLC30A6
BICD2 SFT2D3 SLC5A8 LRRC25 ARPC5L PIK3R4 CCDC80 TCEAL6 RPL35 SEMA5A NDUFC2 TENT2 OR14A2 CD160 MINDY3 PLA2G4B CLCNKB ZFC3H1 OSBPL7 IFNAR2 TXNRD3 CT45A5 ZNF831 DEFB136 C8G
SLURP1 RNFT2 OSER1 CHD4 SLC35B1 B3GALT4 ZNF713 CD300LB PRMT3 CHAMP1 CCNB1IP1 UCN PARK7 PLPPR5 ANKRD42-DT OSTM1 SLC7A3 NR2E1 ZWILCH TOR1B BTC RTF2 POLR1H HJV ALG2
ANGPTL2 GRM6 SEC61B SRL RBM34 ING4 NGEF GBGT1 KIF13B SLN SLC31A1 DHH SCLY CD80 MTRR CORIN GRM3 CSNK2A2 BRICD5 WDR89 TRIM60 NFATC3 TBX10 ABL1 MCF2
DHRS1 LILRB2 TELO2 CSDC2 EIF5AL1 UPP1 ABI3 GNGT2 LHB GSTM1 SLMAP SELENON NUP93 SIGLEC7 PEX6 MBD3L2B RFC2 PCP2 CYP2W1 MIDN OSBPL2 IQCF5 LARGE2 TMEM196 NLRP14
GLDN DEFB132 HMGCS1 DENND4B DCSTAMP FOXP3 VENTX ATOH8 SLC5A10 PGAP3 PROCA1 ZNF14 HOXC8 C1QC FKBP5 CKS1B POLR1D SPHK2 RPL18 ZMYM2 HPSE RAMACL RB1CC1 EVC2 SLC5A2
